# Germ cells, Ovary

Organism: Mus musculus
Source: singleCellBase
Tissue: Ovary

Markers, PMID 32759216 (5):
- Dazl (deleted in azoospermia-like)
- Ddx4 (DEAD box helicase 4)
- Hist1h2ap
- Pou5f1 (POU domain, class 5, transcription factor 1)
- Utf1 (undifferentiated embryonic cell transcription factor 1)

Markers, PMID 32759216 (3):
Stra8, Ddx4, Dazl

Markers, PMID 32759216 (4):
Dazl Ddx4 Rec8 Stra8

Markers, PMID 32759216 (4):
- Dazl (deleted in azoospermia-like)
- Ddx4 (DEAD box helicase 4)
- Syce3 (synaptonemal complex central element protein 3)
- Sycp2 (synaptonemal complex protein 2)

Markers, PMID 32759216 (5):
Dazl Ddx4 Mlh3 Msh4 Ybx2

Markers, PMID 32759216 (8):
Gtsf1 Ybx2 Sycp2 Sycp3 Ddx4 Topaz1 Dazl Taf71

Markers, PMID 32759216 (6):
Ddx4, Sycp3, Gtsf1, Sycp2l, Taf71, Dazl

Markers, PMID 32759216 (5):
Dazl Ddx4 Syce3 Sycp3 Taf71

Subtypes: Premeiotic germ cells; Preleptotene (Pre-L) cells; Leptotene cells; Zygotene cells; Pachytene; Diplotene; Dictyate; Dying
Papers: Two distinct pathways of pregranulosa cell differentiation support follicle formation in the mouse ovary
